# cellular response to forskolin (GO:1904322)

Organism: Mus musculus
Source: miEAA, GO Annotations indirect mature

microRNAs (40):
- mmu-miR-10a-3p
- mmu-miR-1195
- mmu-miR-1199-5p
- mmu-miR-122-5p
- mmu-miR-124-3p
- mmu-miR-129-1-3p
- mmu-miR-129-2-3p
- mmu-miR-129-5p
- mmu-miR-133a-3p
- mmu-miR-134-5p
- mmu-miR-149-5p
- mmu-miR-17-5p
- mmu-miR-181a-5p
- mmu-miR-182-5p
- mmu-miR-19b-3p
- mmu-miR-204-5p
- mmu-miR-207
- mmu-miR-211-5p
- mmu-miR-27a-5p
- mmu-miR-301b-3p
- mmu-miR-3064-5p
- mmu-miR-3085-3p
- mmu-miR-3087-3p
- mmu-miR-3089-5p
- mmu-miR-324-3p
- mmu-miR-340-5p
- mmu-miR-375-3p
- mmu-miR-380-3p
- mmu-miR-466h-3p
- mmu-miR-5098
- mmu-miR-5101
- mmu-miR-541-5p
- mmu-miR-543-3p
- mmu-miR-590-3p
- mmu-miR-669b-5p
- mmu-miR-744-5p
- mmu-miR-762
- mmu-miR-7a-5p
- mmu-miR-7b-5p
- mmu-miR-9-5p
